Gene set: PMC6335421-41467 2018 8263 MOESM1 ESM.docx-1-BCL6 BCL6
Species: Homo sapiens
Database: Enrichr library Rummagene transcription factors
Study: PMC6335421
Set type: gene sets mined from supplementary tables of open-access papers
Resource: https://rummagene.com/

Genes (14):
- CBL (Cbl proto-oncogene)
- CEBPA (CCAAT enhancer binding protein alpha)
- DIS3 (DIS3 exosome endoribonuclease and 3'-5' exoribonuclease)
- FAS (Fas cell surface death receptor)
- GNAS (GNAS complex locus)
- IDH2 (isocitrate dehydrogenase (NADP(+)) 2)
- JAK2 (Janus kinase 2)
- LEF1 (lymphoid enhancer binding factor 1)
- PPM1D (protein phosphatase, Mg2+/Mn2+ dependent 1D)
- RHOA (ras homolog family member A)
- SGK1 (serum/glucocorticoid regulated kinase 1)
- STAT5A (signal transducer and activator of transcription 5A)
- TNF (tumor necrosis factor)
- XBP1 (X-box binding protein 1)
